response to mitotic G2 DNA damage checkpoint signaling
Candida dubliniensis CD36, Gene Ontology annotations

A process that occurs in response to signals generated as a result of mitotic G2/M transition DNA damage checkpoint signaling.

Identifier: GO:0072435
Synonyms: mitotic G2/M transition DNA damage checkpoint effector process; response to mitotic G2/M transition DNA damage checkpoint signaling; response to signal involved in mitotic G2/M transition DNA damage checkpoint
Parent terms: is a response to mitotic cell cycle checkpoint signaling; is a response to G2 DNA damage checkpoint signaling
Aspect: biological process
Evidence codes: IEA electronic annotation

Genes annotated directly (1):
- CDC28 (cyclin-dependent serine/threonine-protein kinase): acts upstream of or within, IEA
